# hypertrophic cardiomyopathy

Organism: Homo sapiens
Source: Harmonizome dataset GWASdb SNP-Phenotype Associations
Set type: phenotype
Association: gene-phenotype associations by manual GWAS curation
Measurement: genetic association by data aggregation from genome-wide association and other genetic association studies

A form of CARDIAC MUSCLE disease, characterized by left and/or right ventricular hypertrophy (HYPERTROPHY, LEFT VENTRICULAR; HYPERTROPHY, RIGHT VENTRICULAR), frequent asymmetrical involvement of the HEART SEPTUM, and normal or reduced left ventricular volume. Risk factors include HYPERTENSION; AORTIC STENOSIS; and gene MUTATION; (FAMILIAL HYPERTROPHIC CARDIOMYOPATHY).. A condition in which the myocardium is hypertrophied without an obvious cause. The hypertrophy is generally asymmetric and may be associated with obstruction of the ventricular outflow tract. (Experimental Factor Ontology, EFO_0000538)

Genes (5):
- COL17A1 (collagen type XVII alpha 1 chain)
- ESRRG (estrogen related receptor gamma)
- RAF1 (Raf-1 proto-oncogene, serine/threonine kinase)
- FGF1 (fibroblast growth factor 1)
- PHF11 (PHD finger protein 11)

Link: http://jjwanglab.org/gwasdb/gwasdb2/gwasdb2/go_trait/HP:0001639
